Srrm1
Mus musculus, miEAA, NPInter mature

microRNAs (3):
mmu-miR-182-5p mmu-miR-882 mmu-miR-96-5p
